GO term: positive regulation of xenophagy
Species: Gallus gallus
Database: Gene Ontology annotations
Description: Any process that activates or increases the frequency, rate or extent of xenophagy.
Identifier: GO:1904417
Synonyms: up regulation of xenophagy; up-regulation of xenophagy; upregulation of xenophagy
Parent terms: is a positive regulation of macroautophagy; is a positive regulation of defense response; is a positive regulation of response to external stimulus; is a regulation of xenophagy
Regulates: positively regulates xenophagy
Aspect: biological process
Evidence codes: IEA electronic annotation

Genes annotated directly (2):
- LRSAM1 (leucine rich repeat and sterile alpha motif containing 1): involved in, IEA
- OPTN (optineurin): involved in, IEA
